# cellular response to topologically incorrect protein (GO:0035967)

Organism: Drosophila melanogaster
Source: FlyEnrichr library GO Biological Process 2018
Set type: genes annotated to a Gene Ontology biological process

Genes (15):
Hsp70Aa, Hsc70-4, Hsp70Ba, Gba1b, Hsp68, Hsc70-1, Hsp70Bb, Hsc70-2, Hsp70Ab, Hsp70Bc, Hsc70-3, Hsp70Bbb, Spp, Hsc70-5, Gba1a
